Organism: Mus musculus
Source: Alliance of Genome Resources disease annotations
Evidence codes: IEA electronic annotation

Associated genes (1):
- Hmgcr (3-hydroxy-3-methylglutaryl-Coenzyme A reductase): implicated via orthology, IEA based on HMGCR (Hsa)

Disease: autosomal recessive limb-girdle muscular dystrophy type 28
An autosomal recessive limb-girdle muscular dystrophy characterized by progressive muscle weakness affecting the proximal and axial muscles of the upper and lower limbs that has material basis in homozygous or compound heterozygous mutation in the HMGCR gene on chromosome 5q13.
Identifier: DOID:0061130
Synonyms: autosomal recessive limb-girdle muscular dystrophy-28; LGMDR28; Limb-girdle, type 28R; MYOPATHY, LIMB-GIRDLE, ADULT-ONSET
Parent terms: is a autosomal recessive limb-girdle muscular dystrophy
